Organism: Homo sapiens
Source: Harmonizome dataset CTD Gene-Chemical Interactions
Set type: chemical
Association: gene-chemical associations by manual literature curation
Measurement: association by literature curation

Genes (7):
CDK1, CDC25C, CCNB1, CHEK1, SDC1, IFNB1, IRF7

Gene list: Silicon Compounds
Link: http://ctdbase.org/detail.go?type=chem&acc=D017655
